flocculation
Saccharomyces cerevisiae S288C, Gene Ontology annotations

The reversible, non-sexual aggregation of single-celled organisms in suspension to form aggregates of many cells known as flocs.

Identifier: GO:0000128
Synonyms: cell-cell adhesion involved in flocculation
Parent terms: is a biological process involved in intraspecies interaction between organisms; is a adhesion between unicellular organisms
Aspect: biological process
Evidence codes: IEA electronic annotation; IMP mutant phenotype

Genes annotated directly (6):
- FLO1 (flocculin FLO1): involved in, IMP PMID:11027318; IMP PMID:19013280; IMP PMID:19420680; IMP PMID:23383507; 2 more
- FLO10 (Flo10p): involved in, IMP PMID:11027318; IMP PMID:19087208; IMP PMID:19420680
- FLO11 (Flo11p): involved in, IMP PMID:19160455
- FLO5 (flocculin FLO5): involved in, IMP PMID:19087208; IMP PMID:19420680; IEA
- FLO9 (flocculin FLO9): involved in, IMP PMID:19087208; IMP PMID:19420680; IEA
- YHR213W (uncharacterized protein): involved in, IEA
